Organism: Rattus norvegicus
Source: Gene Ontology annotations
Aspect: molecular function
Evidence codes: IEA electronic annotation; ISO sequence orthology

Genes annotated directly (2):
- Vax1 (ventral anterior homeobox 1): enables, IEA; ISO
- Zc3h8 (zinc finger CCCH type containing 8): enables, IEA; ISO

Genes annotated directly: enables, ISO (8):
Hsf2, Tbx1, Smyd3, Rxra, Ncoa2, Hsf1, Vax2, Pou5f1

GO term: RNA polymerase II intronic transcription regulatory region sequence-specific DNA binding
Binding to an RNA polymerase II intronic DNA sequence that regulates the transcription of the transcript it is contained within.
Identifier: GO:0001162
Parent terms: is a RNA polymerase II transcription regulatory region sequence-specific DNA binding; is a intronic transcription regulatory region sequence-specific DNA binding
